Organism: Homo sapiens
Source: Enrichr library CCLE Proteomics 2020
Set type: proteins with high abundance in a cell line or tissue by mass spectrometry
Resource: https://portals.broadinstitute.org/ccle

Genes (405):
FTH1 PDCD1LG2 LSM3 NMNAT1 ZNF532 B2M CRACDL NKX2-2 PSMA5 PTPRJ NLGN2 WDR83 SATB2 UTP23 BCAR3 CCDC154 PPT2 ABRAXAS1 CPNE5 ENTR1 CA12 DCAF5 RRS1 RUFY1 BTD
TIMM10B DDX39A COPS3 ADGRE5 PRG4 PSMA3 SAMHD1 CAVIN3 BCAS2 EFNB3 INTS5 POLD2 MXRA7 GGNBP2 HDAC3 NLRC5 AKR1B15 SART3 CAVIN1 PDILT ACTR6 NFKBIL1 CTBP1 SERPINB7 ATL3
SSU72 BBS2 PHRF1 DACH1 AARS2 COPS5 NFRKB PHF12 ATG2A RXRB KRAS ACIN1 RTRAF SIX2 SPDL1 EAPP UIMC1 GMEB1 ITGB1BP1 SLC6A15 TIMM29 BAG3 OAS3 ZGRF1 CTBP2
TLR3 PSME2 SHISA4 KRI1 CFAP410 DGLUCY GBP2 WNT5A PIK3R3 PAX5 NRF1 NEGR1 INTS12 ILF3 SUPT6H KANSL3 BANF1 NBN SERPINC1 TGFBR2 NRDE2 KANSL1 GORAB TRIP11 TUB
EVI2A RBP4 GFRA3 HBP1 CCNK GABPA NEU1 G6PC3 CPNE8 REPIN1 TMEM179B CMC4 A2M MRPL21 AMBRA1 SLFN5 HLA-F NELFA SORBS2 TMEM184A BMF TNS2 MMP14 CHP1 NPM1
ANXA5 RIN1 TAOK1 MIER1 RALGAPA1 LOX PCDHGC4 GTF2H1 WNT5B PML THBD CTNNBL1 CSF1 NCR3LG1 MBD1 ATF7IP2 ATAD3C PHC2 MRPS14 KLHL27 F9 KIF23 ZMYM5 NAA38 HM13
KRR1 SSRP1 CCDC80 CDC5L ZIC2 CCDC71 BCL2L13 PTPN13 EFTUD2 RBIS NKX2-5 RFX1 SPP1 TYK2 EPB41L4B TMEM248 SGSM3 RPS6KC1 PTPRM TCTN1 AKAP4 CCNT1 ATF7IP TP53I3 BCL2L11
PDZD2 PDLIM3 MAML3 LOXL1 RNF216 TM2D1 TRAF1 PTPRB BRCC3 MME TWNK PAX6 SCRIB CAV1 POLE2 HCFC1 GTF2I LOXL4 RECQL PDLIM2 SNX16 BABAM2 CXCL6 PIGG ZZZ3
MDGA1 CASKIN2 COMMD8 PPP4R3A MAN2C1 ZC3H3 PCNT NR2F1 EDNRB SNX19 ATN1 PLSCR4 SURF6 CMTR1 AMIGO2 MAB21L4 PDLIM7 EXOSC7 PSMA2 TSSC4 XPO5 NFIC FAT4 RBFOX2 CLEC16A
ZNF536 CBFA2T2 LARP7 PPP3CA ARHGEF40 GPR161 PCDHGB3 CCBE1 STRA6 PRKCSH RCN1 SIX4 TXNL4A WASHC3 MEPCE TRNAU1AP TFCP2 KMT2E PSG9 HNRNPUL2 HHIPL2 AAR2 RPRD1B PCDHGB5 TOX4
PUF60 PPP4R2 ILDR2 PPP1R9B ANTXR1 TLN2 HLA-B BST1 ASXL2 INTS13 LIX1L ANKRD12 COPS6 NXT1 ALDH3A1 NECTIN3 PCGF6 PRMT2 HEXIM1 HNRNPUL1 ELF2 COPS7A CD109 COPS4 LTBP2
TARBP1 KANK4 ZFTRAF1 LACTB CLP1 FN1 BCL2L1 PIF1 CDC42EP3 LRTM3 POLR2E TENT5A OS9 ECE1 CHD8 XDH CNTNAP1 POLR2F AHNAK ITGA1 PSMB3 NEMP1 SUMO3 ATXN1L KCTD2
CTSA NELFCD LSM6 IFT20 YPEL5 RANBP3 GNL3L FEZ1 ANTXR2 EMSY SEL1L SLAMF7 FOXK1 ACBD3 PSMB2 CNPY2 TAFAZZIN JADE2 UQCC3 ST8SIA4 KLHL4 BOD1L1 PPP4C SLC2A13 ID1
HMGA1 MYT1L SYPL1 BABAM1 ATXN7L3 ZGPAT GPATCH8 RACGAP1 STEAP3 ASTE1 LRIG2 ATRX PDCD6 INTS14 ARF6 SLU7 LMNB2 PHB1 RARA PRPF19 PTPN14 HSF1 POLR2L EIF3K MAML1
PCMTD1 ALG9 MIS12 CDK11B ALDH8A1 RASSF8 LGALS3 WDR26 WRNIP1 PYGO1 REXO4 ITIH3 HSD17B11 SLC14A1 GBP4 SYNPO2 HTR2B ETFBKMT YEATS2 DNAJB14 IL17RC PLSCR1 PSMB4 TMEM219 SAP130
STX4 ERGIC3 HPCAL1 CCAR1 EXOSC8 BCAR1 TRIM55 DNAJB4 EMP3 ZNF318 CDK13 SETDB1 HNRNPU STAT2 HERPUD2 CYBRD1 SERPINB6 C4A PZP LMNA ODF2L TCF7 SNX22 M6PR HNRNPH3
CCL5 BCL9L ADAM22 GPR39 PWWP2A

Set: SKLU1 LUNG TenPx42
